# positive regulation of mini excitatory postsynaptic potential

Organism: Bos taurus
Source: Gene Ontology annotations
Aspect: biological process
Evidence codes: IEA electronic annotation

Any process that increases the frequency, rate or extent of mini excitatory postsynaptic potential. Mini excitatory postsynaptic potential is a process that leads to a temporary increase in postsynaptic potential due to the flow of positively charged ions into the postsynaptic cell, induced by the spontaneous release of a single vesicle of an excitatory neurotransmitter into the synapse.

Genes annotated directly (1):
- ADRB2 (adrenoceptor beta 2): involved in, IEA

Identifier: GO:0061885
Parent terms: is a regulation of mini excitatory postsynaptic potential; is a positive regulation of excitatory postsynaptic potential
Regulates: positively regulates mini excitatory postsynaptic potential
